Gene group: Ubiquitin transferases (UBT)
Species: Drosophila melanogaster
Database: FlyBase gene groups
Identifier: FBgg0001218
Parent terms: subgroup of Ubiquitin-like protein transferases (ULT)
Child terms with annotated genes: E2 ubiquitin conjugating enzymes (E2) (27); E3 ubiquitin ligases (E3) (152)

E2 ubiquitin conjugating enzymes (E2) (27):
- ben (bendless)
- Bruce (BIR repeat containing ubiquitin-conjugating enzyme)
- CG10254 (uncharacterized protein)
- CG10862 (uncharacterized protein)
- CG14739 (uncharacterized protein)
- CG17030 (uncharacterized protein)
- CG2574 (uncharacterized protein)
- CG2924 (uncharacterized protein)
- CG3473 (uncharacterized protein)
- CG40045 (uncharacterized protein)
- CG4502 (uncharacterized protein)
- CG5440 (uncharacterized protein)
- CG5823 (uncharacterized protein)
- CG7220 (uncharacterized protein)
- CG7656 (uncharacterized protein)
- CG8188 (uncharacterized protein)
- eff (effete)
- Taf1 (TBP-associated factor 1)
- Ubc10 (Ubiquitin conjugating enzyme 10)
- Ubc2 (Ubiquitin conjugating enzyme 2)
- Ubc4 (Ubiquitin conjugating enzyme 4)
- Ubc6 (Ubiquitin conjugating enzyme 6)
- Ubc7 (Ubiquitin conjugating enzyme 7)
- Ubc84D (Ubiquitin conjugating enzyme 84D)
- Ubc87F (Ubiquitin conjugating enzyme 87F)
- UbcE2H (Ubiquitin conjugating enzyme E2H)
- vih (vihar)

E3 ubiquitin ligases (E3) (152):
ari-1, ari-2, bon, Bre1, Cbl, CG10761, CG10916, CG11360, CG11414, CG12099, CG12362, CG12477, CG1317, CG13344, CG13442, CG13481, CG13605, CG13994, CG14435, CG14646, CG14983, CG15141, CG15286, CG15814, CG16781,
CG17019, CG17329, CG17717, CG17721, CG17991, CG2218, CG2617, CG2681, CG2991, CG31642, CG31807, CG31835, CG32847, CG33144, CG33552, CG3356, CG34308, CG34375, CG3526, CG3894, CG4080, CG4238, CG42585, CG43058, CG4325,
CG44271, CG5087, CG5334, CG5347, CG5555, CG6179, CG6923, CG7326, CG7376, CG7694, CG7747, CG8141, CG8419, CG9014, CG9855, Cnot4, ctrip, dgrn, Diap1, Diap2, dnr1, dor, dx, elfless, elgi,
Fancl, gol, gzl, Hakai, Hecw, HERC2, Herc4, hiw, HUWE1, hyd, I-3, Iru, Kaz, Kcmf1, Kpc1, lmgA, Ltn1, LUBEL, mdlc, mei-P26, mib1, mib2, Mkrn1, Mrgn1, msl-2,
Mul1, mura, mus302, Nedd4, neur, Neurl4, nopo, Nse1, park, Pex10, Pex12, Pex2, Pits, Pli, poe, POSH, Prp19, Rabex-5, Rchy1, Rnf11, Rnf146, RNF220, Roc1a, Roc1b, Roc2,
roq, Sce, sina, sinah, sip3, Smurf, snama, snky, sordd1, sordd2, Sou, stc, STUB1, Su(dx), tey, tn, Topors, Traf6, Trc8, Trim9, Ube3a, Ube4A, Ube4B, Ubr1, Ubr3,
Ufd4, Vps11
